# PD120589

Organism: Homo sapiens
Source: Probes & Drugs

Targets (4):
- MAPK1 (mitogen-activated protein kinase 1): biochemical pActivity 6.6
- MAPT (microtubule associated protein tau): biochemical pActivity 4.85
- RORC (RAR related orphan receptor C): biochemical pActivity 4.68
- UBE2N (ubiquitin conjugating enzyme E2 N): biochemical pActivity 5.94
